Structure: adult abdominal doublesex (female) neuron
Species: Drosophila melanogaster
Database: Alliance of Genome Resources curated wild-type expression
Description: Doublesex-expressing neuron of the adult female that has its cell body in the abdominal ganglion (Lee et al., 2002). There are over 300 of these cells per (female) organism (Pavlou et al., 2016). Some of these neurons innervate the internal genitalia via the abdominal nerve trunk and some ascend to the brain via the cervical connection (Rideout et al., 2010).
Identifier: FBbt:00047366
Synonyms: adult doublesex AbN (female) neuron; doublesex-expressing Abdominal Neuron (female); dsx-Abg (female); dsx-AbN (female); dsx-expressing Abdominal Neuron (female)
Parent terms: is a adult abdominal doublesex neuron; part of female organism
Child terms with annotated genes: adult abdominal ventral anterior lateral (female) dsx/Mip neuron (1); adult glutamatergic doublesex AbN (female) neuron (2); adult GABAergic doublesex AbN (female) neuron (1)

Genes expressed here (2):
- dsx (doublesex): (adult stage, in situ reporter) PMID:27855059; (adult stage, in situ reporter) PMID:24991959
- elav (embryonic lethal abnormal vision): (adult stage, in situ reporter) PMID:27855059

Further genes annotated to more specific terms (2):
VGlut, Mip
